# positive regulation of transcription by RNA polymerase I

Organism: Danio rerio
Source: Gene Ontology annotations
Aspect: biological process
Evidence codes: IBA biological aspect of ancestor; IEA electronic annotation; ISS sequence or structural similarity

Any process that activates or increases the frequency, rate or extent of transcription mediated by RNA polymerase I.

Genes annotated directly (7):
- heatr1 (HEAT repeat containing 1): involved in, IBA
- rasl11a (RAS-like, family 11, member A): involved in, ISS
- dhx33 (DEAH-box helicase 33): involved in, IBA; IEA
- utp15 (UTP15 small subunit processome component): involved in, IBA
- wdr75 (WD repeat domain 75): involved in, IEA; IBA
- ubtf (upstream binding transcription factor): involved in, IBA
- phf8 (PHD finger protein 8): involved in, ISS

Further genes annotated to more specific terms (1):
- nol11 (nucleolar protein 11)

Identifier: GO:0045943
Synonyms: positive regulation of transcription from Pol I promoter; positive regulation of transcription from RNA polymerase I promoter; up regulation of transcription from RNA polymerase I promoter; up-regulation of transcription from RNA polymerase I promoter; upregulation of transcription from RNA polymerase I promoter
Parent terms: is a regulation of transcription by RNA polymerase I; is a positive regulation of DNA-templated transcription
Regulates: positively regulates transcription by RNA polymerase I
Child terms with annotated genes: positive regulation of transcription of nucleolar large rRNA by RNA polymerase I (1)
